# Cul4-RING E3 ubiquitin ligase complex

Organism: Arabidopsis thaliana
Source: Gene Ontology annotations
Aspect: cellular component
Evidence codes: IBA biological aspect of ancestor; IEA electronic annotation; IPI physical interaction; ISS sequence or structural similarity

A ubiquitin ligase complex in which a cullin from the Cul4 family and a RING domain protein form the catalytic core; substrate specificity is conferred by an adaptor protein.

Genes annotated directly (88):
- BUB3.1 (Transducin/WD40 repeat-like superfamily protein): part of, ISS PMID:18223036
- SWA1 (transducin family protein / WD-40 repeat family protein): part of, ISS PMID:18223036
- AT3G45620 (Transducin/WD40 repeat-like superfamily protein): part of, IPI with DDB1B PMID:18223036
- AT1G78070 (Transducin/WD40 repeat-like superfamily protein): part of, ISS PMID:18223036
- AT4G28450 (WD repeat and SOF domain-containing protein 1): part of, IPI with DDB1A PMID:18223036
- AT4G01860 (Transducin family protein / WD-40 repeat family protein): part of, ISS PMID:18223036
- AT5G54520 (Transducin/WD40 repeat-like superfamily protein): part of, ISS PMID:18223036
- CDC20.5 (cell division cycle 20.2, cofactor of APC complex-like protein): part of, ISS PMID:18223036
- SPA4 (SPA1-related 4): part of, ISS PMID:18223036
- MSI3 (Transducin family protein / WD-40 repeat family protein): part of, IPI with DDB1B PMID:18223036
- SPA3 (SPA1-related 3): part of, ISS PMID:18223036
- AT3G16650 (Transducin/WD40 repeat-like superfamily protein): part of, ISS PMID:18223036
- HOS15 (WD-40 repeat family protein): part of, ISS PMID:18223036
- AT5G14050 (Transducin/WD40 repeat-like superfamily protein): part of, ISS PMID:18223036
- AT1G19750 (Transducin/WD40 repeat-like superfamily protein): part of, ISS PMID:18223036
- MSI1 (Transducin/WD40 repeat-like superfamily protein): part of, ISS PMID:18223036
- AGB1 (GTP binding protein beta 1): part of, IPI with DDB1A PMID:18223036
- AT5G18525 (protein serine/threonine kinase): part of, ISS PMID:18223036
- AT5G08390 (Transducin/WD40 repeat-like superfamily protein): part of, ISS PMID:18223036
- DWA1 (DWD (DDB1-binding WD40 protein) hypersensitive to ABA 1): part of, IPI with DDB1B PMID:18223036
- AT5G23430 (Transducin/WD40 repeat-like superfamily protein): part of, ISS PMID:18223036
- RAPTOR1 (Regulatory-associated protein of TOR 1): part of, ISS PMID:18223036
- AT2G01330 (nucleotide binding protein): part of, ISS PMID:18223036
- COP1 (Transducin/WD40 repeat-like superfamily protein): part of, ISS PMID:18223036
- RID3 (Transducin/WD40 repeat-like superfamily protein): part of, ISS PMID:18223036
- RAE1 (Transducin/WD40 repeat-like superfamily protein): part of, IPI with DDB1A PMID:18223036
- AT1G36070 (Transducin/WD40 repeat-like superfamily protein): part of, ISS PMID:18223036
- AT2G05720 (Transducin/WD40 repeat-like superfamily protein): part of, ISS PMID:18223036
- MAC3B (MOS4-associated complex 3B): part of, ISS PMID:18223036
- AT1G55680 (Transducin/WD40 repeat-like superfamily protein): part of, ISS PMID:18223036
- SMU1 (transducin family protein / WD-40 repeat family protein): part of, ISS PMID:18223036
- AT3G13340 (Transducin/WD40 repeat-like superfamily protein): part of, ISS PMID:18223036
- LRS1 (Transducin/WD40 repeat-like superfamily protein): part of, ISS PMID:18223036
- VIP3 (Transducin/WD40 repeat-like superfamily protein): part of, IPI with DDB1B PMID:18223036
- SCD1 (stomatal cytokinesis defective / SCD1 protein (SCD1)): part of, ISS PMID:18223036
- AT5G49430 (WD40/YVTN repeat and Bromo-WDR9-I-like domain-containing protein): part of, ISS PMID:18223036
- PEX7 (peroxin 7): part of, ISS PMID:18223036
- AT5G15550 (Transducin/WD40 repeat-like superfamily protein): part of, ISS PMID:18223036
- AT1G29320 (Transducin/WD40 repeat-like superfamily protein): part of, ISS PMID:18223036
- SPA1 (SPA (suppressor of phyA-105) protein family): part of, ISS PMID:18223036
- TEX1 (Transducin/WD40 repeat-like superfamily protein): part of, ISS PMID:18223036
- AT1G65030 (Transducin/WD40 repeat-like superfamily protein): part of, IPI with DDB1B PMID:18223036
- FVE (Transducin family protein / WD-40 repeat family protein): part of, ISS PMID:18223036
- DRS1 (DROUGHT SENSITIVE 1): part of, ISS PMID:18223036
- WDR5b (Transducin/WD40 repeat-like superfamily protein): part of, ISS PMID:18223036
- AT2G20330 (Transducin/WD40 repeat-like superfamily protein): part of, IPI with DDB1A PMID:32314481; ISS PMID:18223036
- AT5G56190 (Transducin/WD40 repeat-like superfamily protein): part of, ISS PMID:18223036
- DWA3 (Transducin/WD40 repeat-like superfamily protein): part of, ISS PMID:18223036
- AT2G46290 (Transducin/WD40 repeat-like superfamily protein): part of, ISS PMID:18223036
- AT5G64730 (Transducin/WD40 repeat-like superfamily protein): part of, ISS PMID:18223036
- VPS15 (protein kinase family protein / WD-40 repeat family protein): part of, ISS PMID:18223036
- AT2G46560 (transducin family protein / WD-40 repeat family protein): part of, ISS PMID:18223036
- EMB2757 (Transducin/WD40 repeat-like superfamily protein): part of, ISS PMID:18223036
- AT5G52820 (WD-40 repeat family protein / notchless protein): part of, ISS PMID:18223036
- AT3G18060 (transducin family protein / WD-40 repeat family protein): part of, ISS PMID:18223036
- AT1G69400 (Transducin/WD40 repeat-like superfamily protein): part of, ISS PMID:18223036
- AT1G11160 (Transducin/WD40 repeat-like superfamily protein): part of, ISS PMID:18223036
- DDB2 (damaged DNA binding 2): part of, IEA; ISS PMID:18223036
- RAPTOR2 (regulatory-associated protein of TOR 2 (RAPTOR2)): part of, ISS PMID:18223036
- CUL4 (cullin4): part of, IPI with DDB1A, DDB1B PMID:16792691
- AT2G47410 (WD40 domain-containing protein): part of, ISS PMID:18223036
- MSI2 (Transducin family protein / WD-40 repeat family protein): part of, ISS PMID:18223036
- RUP1 (Transducin/WD40 repeat-like superfamily protein): part of, ISS PMID:18223036
- ATCSA-1 (Transducin/WD40 repeat-like superfamily protein): part of, ISS PMID:18223036
- ASG2 (transducin family protein / WD-40 repeat family protein): part of, IBA; ISS PMID:18223036
- YAO (Transducin/WD40 repeat-like superfamily protein): part of, ISS PMID:18223036
- FY (Transducin/WD40 repeat-like superfamily protein): part of, IPI with DDB1B PMID:18223036
- RUP2 (Transducin/WD40 repeat-like superfamily protein): part of, ISS PMID:18223036
- AT5G63010 (Transducin/WD40 repeat-like superfamily protein): part of, ISS PMID:18223036
- AT5G12920 (Transducin/WD40 repeat-like superfamily protein): part of, ISS PMID:18223036
- PRL1 (pleiotropic regulatory locus 1): part of, IPI with DDB1B PMID:18223036
- DDB1A (damaged DNA binding protein 1A): part of, IPI with CUL4 PMID:18223036
- AT3G27640 (Transducin/WD40 repeat-like superfamily protein): part of, ISS PMID:18223036
- AT5G14530 (Transducin/WD40 repeat-like superfamily protein): part of, ISS PMID:18223036
- AT2G43770 (Transducin/WD40 repeat-like superfamily protein): part of, ISS PMID:18223036
- TRIP-1 (TGF-beta receptor interacting protein 1): part of, IPI with DDB1B PMID:18223036
- AT4G34280 (transducin family protein / WD-40 repeat family protein): part of, IPI with DDB1A PMID:25193399; IEA; IBA; ISS PMID:18223036
- AT2G19540 (Transducin family protein / WD-40 repeat family protein): part of, ISS PMID:18223036
- NFC5 (nucleosome/chromatin assembly factor group C5): part of, ISS PMID:18223036
- AT1G20540 (Transducin/WD40 repeat-like superfamily protein): part of, ISS PMID:18223036
- SPA2 (SPA1-related 2): part of, ISS PMID:18223036
- DWA2 (DWD (DDB1-binding WD40 protein) hypersensitive to ABA 2): part of, ISS PMID:18223036
- EMB2271 (Transducin/WD40 repeat-like superfamily protein): part of, ISS PMID:18223036
- DCAF1 (DDB1-CUL4 associated factor 1): part of, IPI with DDB1B, CUL4 PMID:18552200; IBA
- AT3G10530 (Transducin/WD40 repeat-like superfamily protein): part of, ISS PMID:18223036
- PWP2 (periodic tryptophan protein 2): part of, ISS PMID:18223036
- AT5G66240 (Transducin/WD40 repeat-like superfamily protein): part of, ISS PMID:18223036
- AT4G03020 (transducin family protein / WD-40 repeat family protein): part of, ISS PMID:18223036

Genes annotated directly: part of, IBA (5):
AT1G04140, AT4G35140, AT4G38480, AT5G41560, AT5G43930

Identifier: GO:0080008
Parent terms: is a cullin-RING ubiquitin ligase complex
Child terms with annotated genes: Cul4A-RING E3 ubiquitin ligase complex (2)
